Organism: Homo sapiens
Source: Enrichr library Rummagene kinases
Set type: gene sets mined from supplementary tables of open-access papers
Resource: https://rummagene.com/

Genes (20):
SSX2, STIL, SETSIP, SSX3, SSX7, SSX4B, SSX8P, SSX4, SSX5, SUZ12, SSX9P, STAT6, SSX2B, RARA, RUNX1, RET, SSX1, SSX6P, SET, ROS1

Set: PMC9532579-DataSheet1.xlsx-Table S2-RAF1 RAF1
Study: PMC9532579
